snRNA 3'-end processing
Canis lupus familiaris, Gene Ontology annotations

Any process involved in forming the mature 3' end of an snRNA molecule.

Identifier: GO:0034472
Synonyms: snRNA 3' end processing
Parent terms: is a snRNA processing; is a RNA 3'-end processing
Child terms with annotated genes: U1 snRNA 3'-end processing (3); U2 snRNA 3'-end processing (1); U4 snRNA 3'-end processing (8); U5 snRNA 3'-end processing (3); U6 snRNA 3'-end processing (2)
Aspect: biological process
Evidence codes: IBA biological aspect of ancestor; IEA electronic annotation

Genes annotated directly (1):
- INTS8 (integrator complex subunit 8): involved in, IEA; IBA

Genes annotated directly: involved in, IBA; IEA (5):
INTS12, INTS14, INTS2, INTS5, INTS7

Genes annotated directly: involved in, IBA (4):
- A0A8I3N2N4
- INTS1 (integrator complex subunit 1)
- A0A8I3N710
- A0A8I3P2I6

Genes annotated directly: involved in, IEA (5):
INTS6, TOE1, INTS9, INTS11, INTS6L

Further genes annotated to more specific terms (10):
- EXOSC3 (exosome component 3)
- EXOSC9 (exosome component 9)
- EXOSC2 (exosome component 2)
- EXOSC7 (exosome component 7)
- EXOSC4 (exosome component 4)
- EXOSC6 (exosome component 6)
- TUT1 (terminal uridylyl transferase 1, U6 snRNA-specific)
- EXOSC8 (exosome component 8)
- EXOSC5 (exosome component 5)
- USB1 (U6 snRNA biogenesis phosphodiesterase 1)
